Set: IL9R
Species: Homo sapiens
Database: Enrichr library BioPlex 2017
Set type: proteins that physically interact with the named protein or belong to its complex
Resource: http://bioplex.hms.harvard.edu/

Genes (10):
SARAF, TMX4, CCPG1, LSR, TMEM39A, NETO2, ZDHHC18, TM2D3, EDA, RETSAT
